Organism: Homo sapiens
Source: Harmonizome dataset TargetScan Predicted Nonconserved microRNA Targets
Set type: microRNA
Association: target gene-microRNA associations predicted using nonconserved miRNA seed sequences
Measurement: association by computational motif search

Genes (350):
CALB1, ATAD3A, ATAD3B, IRAK1BP1, C10orf53, TCF7, CTSE, MBD1, CMTM3, BTNL3, SALL2, EXPH5, CLEC12A, LDOC1, VDAC3, SNAP29, KLRD1, CD207, PGAM4, TRIM47, ZKSCAN7, PPP2R5A, NPC1L1, CERS5, PGAM1,
KRTAP5-6, SPRY4, PHF7, TTC16, TXNDC5, SMIM43, HEPHL1, RAB23, ZNF746, TMEM216, KRTAP5-8, CCNJL, KRTAP5-2, RGL3, MEAK7, DZANK1, LPP, CKAP2L, ANGPTL6, CDCA8, SIRPA, KRT6B, POMT2, PI4KA, FRYL,
CPAP, AMFR, NANOS1, L3MBTL4, ZBTB24, FAM222A, SPRTN, PRDM13, NCCRP1, ROGDI, TRARG1, TRIM46, LMOD1, NGDN, RFXAP, TOR1AIP2, ZFYVE19, ZNF667, C22orf23, VRTN, FBLN1, GASK1A, BIN3, PLEKHJ1, CPS1,
EPN3, DEF8, FOXJ1, XRCC3, BRF1, RAB11FIP3, KLRC4-KLRK1, INTS6, TSTD2, C1RL, ZDHHC14, CFLAR, KLRK1, KRT6C, PCDH1, ATXN2L, NKG7, TRIM55, ADCYAP1R1, HNF1A, MYO5B, IQGAP2, MAP3K12, ITGA6, ZNF74,
TMEM52, STRA6, HES7, TBCEL, TIMM50, ERLEC1, MICAL3, RAD9A, RAI14, KRT6A, JPT1, RHOB, ARID5B, AHNAK2, MET, ZHX2, TXN2, ZFAND4, CTDSPL2, TUSC2, MINK1, DDX11, TBC1D28, NUDT16L1, KIF17,
NLGN4X, CCPG1, SKA3, GRID1, YKT6, NTM, STAM2, SATB2, CISD2, PLEKHG5, GOLGA1, KIAA0408, PELI3, CNOT4, SLC22A15, ZNF20, ZNF471, MAP4, TNFRSF10D, SERINC5, SERPINA5, PRDM6, RABGEF1, ST3GAL4, GOLT1B,
TTYH2, USP12, ABCA3, SPAG9, TMEM143, PSENEN, PKLR, ADAMTS1, ATF3, SMAD5, MTX3, CSNK2A1, ATP1A2, CFAP97, ZXDA, XPR1, LALBA, TOPORS, RSPO2, PARD3, ZNF24, TSPOAP1, SRP72, CDC16, SFT2D2,
TRIB2, RELT, GUCA1B, TAB2, NUDT12, SRRM4, SAPCD2, GANC, MAGI3, ZNF354C, PDK3, ALDH3B1, RLN1, TMPRSS4, RP1L1, GAS1, MAP7D3, DDA1, CAMKV, RPL31, PTPA, CHMP7, FAM47E, UPRT, RASA4,
CDK18, CDO1, CDC42, MEIS1, AKT1S1, ABHD4, BPNT2, CCDC62, FBXO25, TPGS2, COL6A2, GDPD5, RETNLB, HUNK, C14orf180, ZMYM1, ARFGAP1, MXD1, PTPRE, SLC9B2, FZD3, RPGRIP1L, VOPP1, HCN4, NRP1,
CHRNB2, EDA2R, ARAP3, NCSTN, GABRB3, ZNF776, CD300E, SLC1A2, SYBU, PRDM10, TXK, HES2, CALCOCO2, FCER1G, ADM5, DCK, OBSL1, ITIH4, PAPPA2, TMEM258, FAM86B1, PAQR7, SMC4, LRG1, DENND5A,
FANCA, SYNRG, MED13, KRTAP2-3, E2F1, EOLA1, EOLA2, KRTAP5-7, TRIM8, TMEM268, SYPL2, WNT3A, LINC02693, VMO1, HYAL3, VARS1, FUS, RHPN2, PRRG4, MAP3K15, GPSM3, CHST11, SV2A, PIK3R5, ITM2C,
KLK15, ARHGAP20, SEC14L4, PALM2AKAP2, TAS2R20, MAT1A, EEF2KMT, PRPH2, KCTD12, ABI2, ZFAT, CELF2, PLEKHB1, PDE10A, DRAM1, UCN2, TREM2, SPOCK2, POU5F1B, ATAD3C, SH2D5, POGZ, IDI1, SLC27A1, SLC25A4,
PDK2, ZNF275, CDH15, ZNF429, GRAMD2A, ENO2, UFD1, SLC1A4, ARHGEF39, ZNF740, VEGFA, TSHR, GK, ZBTB9, MAFG, ADAM30, POU5F1, PALB2, FAM86C1P, TIAM2, TULP3, PRRG1, ATP1B4, FNDC1, LYPD6B,
ZBTB7B, THAP8, ZNF264, SPINDOC, GPANK1, STX2, SYNDIG1L, CRY2, SELP, AGTRAP, AKR7A2, PPM1A, LRRC10, RTF1, TOR3A, IL19, CD80, KRTAP17-1, TMEM45B, KCNK16, RAB35, VIPR2, PUDP, ZNF606, MMP8

Gene list: hsa-miR-4648
Link: http://www.targetscan.org/cgi-bin/targetscan/vert_70/targetscan.cgi?mirg=hsa-miR-4648
